Organism: Homo sapiens
Source: Probes & Drugs

Targets (4):
- OPRD1 (opioid receptor delta 1): cellular pActivity 4.21
- OPRK1 (opioid receptor kappa 1): cellular pActivity 4.33
- OPRL1 (opioid related nociceptin receptor 1): cellular pActivity 7.25
- OPRM1 (opioid receptor mu 1): cellular pActivity 4.89

Compound: PD091297
